Organism: Homo sapiens
Source: Harmonizome dataset DisGeNET Gene-Disease Associations
Set type: disease
Association: gene-disease associations curated from genetic association studies
Measurement: genetic association by data aggregation from genome-wide association and other genetic association studies

Genes (422):
CCL24, TNFSF13B, ATP2C1, CD27, TIPRL, TRPC4, CD6, WNK1, MYH9, BCL2A1, MARCHF7, MLC1, SIRT1, CAMP, TLR6, ITGB2, DDX3Y, PIM2, TLR5, CHI3L1, HLA-DRB1, HLA-A, CHM, TNFRSF12A, IFNG,
SPATA2, IL1R1, P2RX5, MADCAM1, LILRB4, BCHE, LY9, IL10, ADGRL4, TNFRSF14, IL22, MYDGF, IL15, IL5, FOSL2, VDR, CDK5, NR3C1, CD28, KIR2DS2, ALDH1A2, KDM5D, DUSP6, CD3E, CD34,
KIR3DL1, HSPA1A, INPP5D, IGF1R, TYMP, TLR10, RBM19, NLN, DLL1, NT5C1A, KLRC1, IVL, IL9, IL17D, CD247, TXN, FUT1, TGFB1, SOAT1, IL23R, TNFRSF17, TNFSF15, MYLK, ANGPT2, MPO,
DLL4, FFAR2, MT-CO2, ICOS, NR2C2, CTSE, MMP12, ACACA, ATN1, CYP3A4, MTFMT, NR1I3, TSPO, TP73, CTAG1B, DECR1, S100A7, SRY, TNFRSF1A, CFHR3, PTGS2, RPL17-C18orf32, IFNAR1, C3, CASR,
XBP1, MTX1, KLRC2, NOD1, FLG, MAVS, CCL8, CSF1R, MTOR, JAK2, MICA, THBD, DNMT1, B3GAT1, PNP, PROC, HPSE, CXCR3, TRIM13, HLA-B, NT5E, KAT5, STAT3, CD80, CD4,
MIP, IL18, NOG, ITGAX, IL6, SMUG1, KIR2DS1, PPP1R2C, NR5A2, CABIN1, S1PR5, RTN3, ARR3, GSTA1, TRPM7, EZH2, RPE65, SPRR1B, LBR, KIR2DL3, EPO, CD274, IL21, CIRSR, GAS6,
PIK3CD, KCNJ5, HAVCR2, PAX6, OPN1SW, VAMP8, RNASE3, NCAM1, TFF3, DOT1L, KRT20, ITIH4, TP63, PTAFR, BCL2, GZMB, TSSK1B, PLAAT4, CXCL8, C5, CD1A, CD14, GLCCI1, ZNF419, PLK1,
SERPINH1, FASLG, CERS6, HLA-DRB3, TNFRSF1B, TSLP, P2RY2, SAFB, OPRM1, CLDN2, ARHGEF2, MAPK14, ITGB7, ROBO3, ALDH1A1, FGF7, HLA-DPB1, S100A8, ABL1, CCL2, VPS51, IL10RB, CD40LG, DHX15, LCN2,
PDCD1, P2RX7, MBL2, SLAMF1, HSP90B1, PI3, SPN, XIAP, RABEPK, HLA-E, EGFR, HLA-DQB1, F2RL2, MSC, KIR2DL2, UVRAG, TP53, AREG, MAP3K7, MBD5, PTGES, CCL5, SYK, PECAM1, ATG10,
IL7R, ARHGAP45, MGMT, TLR4, ESR1, ARG1, F2R, NLRP3, TNF, RELA, HSP90AA1, RARB, IL23A, GSTM1, OPN4, CD86, IFNL2, GEM, FCGR3A, STAT5A, IL2RG, TNFRSF9, CD19, IL3RA, IFNA1,
CCR9, ICAM1, CTSH, METTL8, VIM, CAV1, SMAD3, MYO1G, NPM1, ARMH1, MASP2, TNFRSF25, CD70, IL18R1, HSPA1L, CSF3, LANCL1, RPSA, CD276, SYT1, HSPA1B, SPG7, CCR5, IFNA13, ABO,
ORAI1, HLA-DPA1, IL6ST, ENTPD1, NLRP6, CD1D, IL27, SIRT3, ITK, CSF2, STAT1, IL4, KIR2DS3, REG1A, NAMPT, MTHFR, FXYD5, MLANA, HSPA4, TYMS, EBI3, IL2RA, ARHGAP24, HSPA8, STAT6,
PARD3, RAG2, PRKAR1A, CD47, MCL1, CRP, ZNF14, HP, KMT2A, CD40, CHRM3, LRPPRC, REG3A, VCAM1, AOC3, PTPRC, TNFSF4, IL1RN, IDO1, DIABLO, SUFU, RBM45, CXCL5, HMGB1, ISG20,
GJB2, AP5M1, UGT2B17, PSMD7, HLA-DOA, KIR3DL2, KLRD1, GATA3, AURKA, VTCN1, JAK1, IL7, TNFSF10, STK11, EBAG9, TNFSF14, MYD88, IL1A, FUT2, SCT, SERPINA1, FOXP3, CFHR1, CD33, ELANE,
IL26, JAK3, CLDN15, CTAG1A, IL6R, GNLY, PC, TWIST1, KLRK1, FN1, PRKCQ, APC, GSTT1, MCAM, IL17A, HLA-C, EBNA1BP2, TLR2, CCR4, ITGA2, IL1B, LTB4R, EMD, ITFG1, IKZF1,
S100A9, KIR2DS5, STAT5B, HBEGF, CTLA4, TIGIT, BANK1, MAPK1, RPL17, GZMA, HLA-G, IL13, IL33, CCR7, XYLT2, BAG1, ALOX5, RIGI, CD52, FCGR3B, ANGPT1, VEGFA, BAMBI, NOD2, SELL,
RTL1, SPP1, BTNL2, SNCA, CKAP4, KRT15, NDUFS3, ITGAM, PPP1R42, BATF, MS4A1, FANCD2, CD300C, C5AR1, FLT3, BTK, CYP26A1, IL2, LAMC2, PPARG, CXADR, GORASP1

Gene set: Graft-Vs-Host Disease
Link: https://www.disgenet.org/browser/0/1/0/C0018133
